WP_GLUCOSE_METABOLISM_IN_TRIPLE_NEGATIVE_BREAST_CANCER_CELLS
Homo sapiens, MSigDB 2026.2.Hs, WikiPathways

Glucose metabolism in triple negative breast cancer cells

Exact source: WP5211

Members (8):
- LDHA (lactate dehydrogenase A)
- HK1 (hexokinase 1)
- PDK1 (pyruvate dehydrogenase kinase 1)
- PFKP (phosphofructokinase, platelet)
- SLC2A1 (solute carrier family 2 member 1)
- PDP1 (pyruvate dehydrogenase phosphatase catalytic subunit 1)
- PKM (pyruvate kinase M1/2)
- SLC16A1 (solute carrier family 16 member 1)
